negative regulation of muscle contraction
Homo sapiens, Harmonizome dataset GO Biological Process Annotations

Any process that stops, prevents, or reduces the frequency, rate or extent of muscle contraction. (Gene Ontology, GO_0045932)

Link: http://amigo.geneontology.org/amigo/term/GO:0045932
Set type: biological process
Association: gene-biological process associations from curated gene annotations
Measurement: association by literature curation

Genes (19):
ADORA1 ADORA2B ADRA2A ADRA2C ADRB1 ADRB2 ATP1A2 CALCA GRK2 GUCY1A1 IRAG1 NCF1 PDE5A PIK3CG PRKG1 PTGS2 RGS2 SOD1 TNNT1
